Organism: Escherichia coli K-12
Source: Gene Ontology annotations
Aspect: biological process
Evidence codes: IEA electronic annotation

Genes annotated directly: involved in, IEA (4):
- mtr (tryptophan:H(+) symporter Mtr)
- tnaB (tryptophan:H(+) symporter TnaB)
- tyrP (tyrosine:H(+) symporter)
- yddG

Further genes annotated to more specific terms (5):
hisP, aroP, hisJ, hisM, hisQ

GO term: aromatic amino acid transport
The directed movement of aromatic amino acids, amino acids with aromatic ring, into, out of or within a cell, or between cells, by means of some agent such as a transporter or pore.
Identifier: GO:0015801
Parent terms: is a carboxylic acid transport; is a nitrogen compound transport
Child terms with annotated genes: tryptophan transport (2); tyrosine transport (1); L-histidine transmembrane transport (4)
